Set: Bone U2-OS BTO:0001938 MEM BioRep3 heavy
Species: Homo sapiens
Database: Enrichr library ProteomicsDB 2020
Set type: proteins with high abundance in a cell line or tissue by mass spectrometry
Resource: https://www.proteomicsdb.org/

Genes (376):
ADAT1, ADPGK, AHDC1, AHNAK, AK4, ALDH18A1, AP1S1, APMAP, ARHGAP39, ARL6IP1, ATL2, ATP5F1A, ATP5F1B, ATP5F1C, ATP5F1D, ATP5ME, ATP5MG, ATP5PB, ATP5PD, ATP5PO, ATP6AP2, AXL, B4GALT4, BAD, BARD1,
BCAP31, BCOR, BNIP3L, BOLA3, BSG, C8orf82, CADPS, CALR, CANX, CASZ1, CBFA2T2, CBX1, CDC42EP1, CDIPT, CHMP6, CHP1, CISD1, CISD2, CKAP4, CMC1, CMC2, CNEP1R1, CNPY2, COL12A1, COX16,
COX20, COX4I1, COX5A, COX5B, COX6A1, COX6C, CPA4, CPOX, CREBBP, CREG1, CS, CSPP1, CTSL, CYB561D2, CYB5A, CYB5B, CYB5R3, CYBRD1, CYCS, DCBLD2, DDOST, DDRGK1, DERL2, DHCR7, DHRS2,
DHRS4, DIABLO, DLAT, DNAJB12, DPM3, ECHS1, EEA1, EIF2AK3, EMC2, EMC3, EPB41L3, EPC1, ERG28, ESYT1, EVI5, FAAP100, FADS2, FADS3, FAM162A, FAU, FBXO11, FCER1G, FDX1, FKBP14, FKBP2,
FNDC3B, FUBP1, FUNDC2, FUS, FXN, GANAB, GATC, GHITM, GLS, GOLGB1, GOT2, GRPEL1, GRSF1, GTF2IRD1, HADHB, HIGD1A, HMGCR, HMOX1, HSD17B11, HSPD1, HSPE1, HTATIP2, IBA57, IDH3A, IDH3B,
IGF2R, IQSEC2, ISCA1, ITGB8, KDELR1, KDELR2, KDM6A, KGD4, KIF4A, KTN1, LAMP1, LARP6, LATS1, LDLR, LMAN1, LMTK2, LRPAP1, LRPPRC, LYRM7, LYST, MACO1, MAGEB2, MAGT1, MANSC1, MARCHF5,
MCAM, MCM4, MESD, MICAL2, MLEC, MMGT1, MPC2, MPDU1, MRPL12, MRPL14, MRPL16, MRPL17, MRPL18, MRPL19, MRPL20, MRPL27, MRPL33, MRPL43, MRPL45, MRPL46, MRPL50, MRPL51, MRPL54, MRPL55, MRPL57,
MRPS11, MRPS14, MRPS17, MRPS18B, MRPS2, MRPS23, MRPS24, MRPS25, MRPS26, MRPS28, MRPS30, MRPS33, MRPS34, MRPS6, MRPS7, MT-CO2, MTG1, MTHFD2, MTX2, NDEL1, NDUFA1, NDUFA13, NDUFA6, NDUFA7, NDUFB10,
NDUFB3, NDUFB4, NDUFS5, NDUFS6, NENF, NFU1, NME3, NPM1, NRAS, NUCB2, NUCLEOLIN, P3H1, P4HB, PDE4DIP, PDIA3, PDYN, PEX13, PGAM5, PGRMC1, PGRMC2, PHB1, PHB2, PHF12, PHF21A, PIGS,
PLEC, PLOD1, PLOD2, PLSCR3, PLXNA2, PNPT1, POLI, POLRMT, PPIB, PRDX3, PRDX4, PREB, PROCR, PSMA1, PSMA7, PSMB2, PSMB6, PSME4, PTGES2, PTP4A1, PXMP2, PXMP4, PYCR1, QPCTL, RAB11FIP5,
RAB1B, RAB7A, RAD54B, RCN1, RCN3, RDH11, REEP5, REEP6, REST, RGL2, RHOG, RMND1, RNF5, RPL13A, RPL21, RPL22L1, RPL27, RPL27A, RPL29, RPL31, RPL35, RPL38, RPL6, RPL7, RPL8,
RPN2, RPS11, RPS12, RPS13, RPS15, RPS15A, RPS16, RPS18, RPS19, RPS20, RPS21, RPS24, RPS25, RPS27, RPS28, RPS3A, RTN4, SCP2, SDC2, SDC4, SDF2, SDF2L1, SDF4, SEC11A, SEC22B,
SEC61A1, SENP6, SERPINH1, SHMT2, SIK2, SLC16A1, SLC25A10, SLC25A3, SLC25A5, SLC30A7, SLC7A5, SLIRP, SNRPD1, SNX14, SOD2, SPCS1, SPCS2, SPCS3, SPRYD4, SPTLC1, SREBF2, SRPRB, SSR4, STARD13, STARD9,
SYNGR1, SYNJ2BP, TAF15, TBX3, TFRC, TIMCC, TIMM23, TIMP2, TMED1, TMED10, TMEM131, TMEM14C, TMEM33, TMEM41B, TMEM65, TMEM70, TMEM9, TMUB2, TMX1, TMX3, TNRC18, TNRC6C, TOMM20, TOMM22, TOMM70,
TOP3A, TOR1AIP2, TP53I11, TPCN1, TRAM1, TRERF1, TSPAN4, TTC21B, TUFM, TUSC3, TXNDC5, UBR5, UQCC4, UQCRB, USP40, UTS2, VAMP7, VAPB, VCP, VDAC2, VMA22, VMP1, VTI1B, YBX1, ZBTB2,
ZNF316
